Curated Gene Ontology annotations of one organism
Evidence codes: ISS sequence or structural similarity

acetyl-CoA carboxylase activity (molecular function, GO:0003989)
- dmxL1 (Acetyl-CoA carboxylase dmxL1): enables, ISS

biotin carboxylase activity (molecular function, GO:0004075)
- dmxL1: enables, ISS

Organism: Cryptosporiopsis sp. 8999
